GO term: lytic vacuole
Species: Sus scrofa
Database: Gene Ontology annotations
Description: A vacuole that is maintained at an acidic pH and which contains degradative enzymes, including a wide variety of acid hydrolases.
Identifier: GO:0000323
Parent terms: is a vacuole
Child terms with annotated genes: lysosome (441); lytic vacuole membrane (234)
Aspect: cellular component
Further genes annotated only to more specific terms: 440
Evidence codes: IBA biological aspect of ancestor; IEA electronic annotation

Genes annotated directly (2):
- ABCC13 (ATP binding cassette subfamily C member 13): located in, IEA
- UVRAG (UV radiation resistance associated): is active in, IBA
